Phenotype: Decreased activity of NADPH oxidase
Species: Homo sapiens
Database: Human Phenotype Ontology gene annotations
Identifier: HP:0003206
Parent terms: is a Abnormality of superoxide metabolism

Genes with this phenotype in their diseases (5):
- CYBA (cytochrome b-245 alpha chain): granulomatous disease, chronic, autosomal recessive, cytochrome b-negative (OMIM:233690)
- NADK2 (NAD kinase 2, mitochondrial): Progressive encephalopathy with leukodystrophy due to DECR deficiency (ORPHA:431361, frequent)
- CYBB (cytochrome b-245 beta chain): granulomatous disease, chronic, X-linked (OMIM:306400)
- NCF1 (neutrophil cytosolic factor 1): granulomatous disease, chronic, autosomal recessive, cytochrome b-positive, type 1 (OMIM:233700)
- NCF2 (neutrophil cytosolic factor 2): granulomatous disease, chronic, autosomal recessive, cytochrome b-positive, type 2 (OMIM:233710)
